# regulated exocytosis (GO:0045055)

Organism: Danio rerio
Source: FishEnrichr library GO Biological Process 2018
Set type: genes annotated to a Gene Ontology biological process

Genes (9):
arhgap17a, arhgap17b, rab11ba, rab11bb, rab11fip1a, rab11fip1b, rab11fip2, rab11fip5a, sdf4
